metanephros development
Homo sapiens, Gene Ontology annotations

The process whose specific outcome is the progression of the metanephros over time, from its formation to the mature structure. In mammals, the metanephros is the excretory organ of the fetus, which develops into the mature kidney and is formed from the rear portion of the nephrogenic cord. The metanephros is an endocrine and metabolic organ that filters the blood and excretes the end products of body metabolism in the form of urine.

Identifier: GO:0001656
Parent terms: is a kidney development
Child terms with annotated genes: metanephros morphogenesis (21); metanephric mesenchyme development (13); cell proliferation involved in metanephros development (5); metanephric collecting duct development (8); metanephric juxtaglomerular apparatus development (1); metanephric epithelium development (20); metanephric smooth muscle tissue development (2); metanephric nephron development (29); metanephric capsule development (1); metanephric cortex development (1); pattern specification involved in metanephros development (4); regulation of metanephric glomerulus development (3)
Aspect: biological process
Evidence codes: IBA biological aspect of ancestor; IDA direct assay; IEA electronic annotation; IEP expression pattern; IMP mutant phenotype; ISS sequence or structural similarity; NAS non-traceable author statement; TAS traceable author statement

Genes annotated directly (10):
- CITED1 (Cbp/p300 interacting transactivator with ED-rich tail 1): involved in, TAS PMID:17336183
- NIPBL (NIPBL cohesin loading factor): involved in, NAS PMID:15146185
- BMP7 (bone morphogenetic protein 7): involved in, IEP PMID:18437684; IEA
- CTSH (cathepsin H): involved in, ISS; IEA
- SOX17 (SRY-box transcription factor 17): involved in, IMP PMID:20960469
- SHH (sonic hedgehog signaling molecule): involved in, ISS; IEA
- FGF8 (fibroblast growth factor 8): involved in, IEP PMID:18437684
- PAX8 (paired box 8): involved in, ISS; IEA
- FGF10 (fibroblast growth factor 10): involved in, IEP PMID:18437684
- GDF6 (growth differentiation factor 6): acts upstream of or within, IMP PMID:32737436 | acts upstream of or within positive effect, IDA PMID:32737436 | involved in, IBA; IEA

Genes annotated directly: involved in, ISS (5):
GDNF, NF1, OSR2, PAX2, ROBO2

Genes annotated directly: involved in, IEA (7):
FBN1 ID3 IRX1 IRX2 IRX3 LHX1 NKX3-1

Further genes annotated to more specific terms (41):
- GREM1 (gremlin 1, DAN family BMP antagonist)
- SMO (smoothened, frizzled class receptor)
- ACAT1 (acetyl-CoA acetyltransferase 1)
- PKD1 (polycystin 1, transient receptor potential channel interacting)
- FOXJ1 (forkhead box J1)
- KIF26B (kinesin family member 26B)
- AGTR2 (angiotensin II receptor type 2)
- POU3F3 (POU class 3 homeobox 3)
- SIX2 (SIX homeobox 2)
- PTCH1 (patched 1)
- AQP1 (aquaporin 1 (Colton blood group))
- SLC22A6 (solute carrier family 22 member 6)
- WNT4 (Wnt family member 4)
- WNT7B (Wnt family member 7B)
- CD34 (CD34 molecule)
- BASP1 (brain abundant membrane attached signal protein 1)
- RET (ret proto-oncogene)
- NPHS2 (NPHS2 stomatin family member, podocin)
- SOX9 (SRY-box transcription factor 9)
- HES1 (hes family bHLH transcription factor 1)
- HES5 (hes family bHLH transcription factor 5)
- SMAD4 (SMAD family member 4)
- STAT1 (signal transducer and activator of transcription 1)
- UMOD (uromodulin)
- PDGFRB (platelet derived growth factor receptor beta)
- SOX8 (SRY-box transcription factor 8)
- TCF21 (transcription factor 21)
- PDGFRA (platelet derived growth factor receptor alpha)
- SLC22A1 (solute carrier family 22 member 1)
- OSR1 (odd-skipped related transcription factor 1)
- TFAP2B (transcription factor AP-2 beta)
- LGR4 (leucine rich repeat containing G protein-coupled receptor 4)
- WT1 (WT1 transcription factor)
- SIX4 (SIX homeobox 4)
- FOXD1 (forkhead box D1)
- SALL1 (spalt like transcription factor 1)
- AQP2 (aquaporin 2)
- CALB1 (calbindin 1)
- PDGFB (platelet derived growth factor subunit B)
- SIX1 (SIX homeobox 1)
- PKD2 (polycystin 2, transient receptor potential cation channel)
